GO0035136 forelimb morphogenesis
Homo sapiens, miEAA, miRWalk GO mature

microRNAs (22):
- hsa-let-7a-5p
- hsa-let-7b-5p
- hsa-let-7e-5p
- hsa-miR-103a-3p
- hsa-miR-10b-5p
- hsa-miR-1226-3p
- hsa-miR-128-3p
- hsa-miR-16-5p
- hsa-miR-183-5p
- hsa-miR-18a-3p
- hsa-miR-21-5p
- hsa-miR-210-3p
- hsa-miR-22-3p
- hsa-miR-26b-5p
- hsa-miR-30b-5p
- hsa-miR-320a-3p
- hsa-miR-335-5p
- hsa-miR-339-5p
- hsa-miR-421
- hsa-miR-423-5p
- hsa-miR-615-3p
- hsa-miR-744-5p
